ATF3 (activating transcription factor 3) (part 4 of 5)
Homo sapiens, TFLink, small- and large-scale evidence

Targets, continued:
PIGQ, PIGR, PIGT, PIGU, PIGV, PIGW, PIGX, PIGY, PIGZ, PIH1D1, PIH1D2, PIK3AP1, PIK3C2A, PIK3C2B, PIK3C2G, PIK3C3, PIK3CA, PIK3CB, PIK3CD, PIK3IP1, PIK3R1, PIK3R2, PIK3R3, PIK3R4, PIK3R5,
PIKFYVE, PILRA, PIM1, PIM2, PIM3, PIMREG, PIN1, PIN4, PINK1, PINLYP, PINX1, PIP4K2A, PIP4K2B, PIP4K2C, PIP4P1, PIP4P2, PIP5K1A, PIP5K1B, PIP5K1C, PIP5KL1, PIPOX, PIR, PISD, PITHD1, PITPNA,
PITPNB, PITPNC1, PITPNM1, PITPNM2, PITPNM3, PITRM1, PITX1, PITX2, PITX3, PIWIL2, PIWIL4, PJA1, PJA2, PJVK, PKD1, PKD1L2, PKD2, PKD2L2, PKDCC, PKDREJ, PKHD1, PKHD1L1, PKIA, PKIB, PKIG,
PKM, PKMYT1, PKN1, PKN2, PKN3, PKNOX1, PKNOX2, PKP2, PKP3, PKP4, PLA1A, PLA2G12A, PLA2G12B, PLA2G15, PLA2G2A, PLA2G2E, PLA2G4B, PLA2G4C, PLA2G4D, PLA2G4F, PLA2G6, PLA2G7, PLAA, PLAAT2, PLAAT3,
PLAAT4, PLAAT5, PLAC1, PLAC8, PLAC9, PLAG1, PLAGL1, PLAGL2, PLAT, PLAU, PLAUR, PLB1, PLBD2, PLCB1, PLCB3, PLCB4, PLCD1, PLCD3, PLCE1, PLCG1, PLCG2, PLCH1, PLCL1, PLCL2, PLCXD1,
PLCXD2, PLCZ1, PLD1, PLD2, PLD3, PLD6, PLEC, PLEK2, PLEKHA1, PLEKHA2, PLEKHA3, PLEKHA4, PLEKHA5, PLEKHA6, PLEKHA7, PLEKHA8, PLEKHB1, PLEKHB2, PLEKHF1, PLEKHF2, PLEKHG1, PLEKHG2, PLEKHG3, PLEKHG4, PLEKHG5,
PLEKHG6, PLEKHG7, PLEKHH1, PLEKHH2, PLEKHH3, PLEKHJ1, PLEKHM1, PLEKHM2, PLEKHM3, PLEKHN1, PLEKHO1, PLEKHO2, PLEKHS1, PLG, PLGLB1, PLGRKT, PLIN1, PLIN2, PLIN3, PLIN4, PLIN5, PLK1, PLK2, PLK3, PLK4,
PLLP, PLOD1, PLOD2, PLOD3, PLP2, PLPBP, PLPP1, PLPP3, PLPP5, PLPP6, PLPP7, PLPPR2, PLPPR5, PLRG1, PLS1, PLS3, PLSCR1, PLSCR2, PLSCR3, PLSCR4, PLTP, PLXDC1, PLXNA1, PLXNA2, PLXNA3,
PLXNA4, PLXNB1, PLXNB2, PLXNB3, PLXNC1, PLXND1, PM20D2, PMAIP1, PMCH, PMEL, PMEPA1, PMF1, PMFBP1, PML, PMM1, PMM2, PMP22, PMPCA, PMPCB, PMS1, PMS2, PMVK, PNCK, PNISR, PNKD,
PNKP, PNLIPRP1, PNLIPRP2, PNMA1, PNMA3, PNMA8A, PNMA8C, PNMT, PNN, PNO1, PNP, PNPLA1, PNPLA2, PNPLA3, PNPLA4, PNPLA5, PNPLA6, PNPLA7, PNPLA8, PNPO, PNPT1, PNRC1, PNRC2, POC1A, POC1B,
POC1B-GALNT4, POC5, PODNL1, PODXL, PODXL2, POFUT1, POFUT2, POFUT3, POFUT4, POGK, POGLUT1, POGLUT2, POGLUT3, POGZ, POLA1, POLA2, POLB, POLD1, POLD2, POLD3, POLD4, POLDIP2, POLDIP3, POLE, POLE2,
POLE3, POLE4, POLG, POLG2, POLH, POLI, POLK, POLL, POLM, POLN, POLQ, POLR1A, POLR1B, POLR1C, POLR1D, POLR1E, POLR1F, POLR1G, POLR1H, POLR2A, POLR2B, POLR2C, POLR2D, POLR2E, POLR2F,
POLR2G, POLR2H, POLR2I, POLR2J, POLR2J2, POLR2J3, POLR2K, POLR2L, POLR2M, POLR3A, POLR3B, POLR3C, POLR3D, POLR3E, POLR3F, POLR3G, POLR3GL, POLR3H, POLR3K, POLRMT, POM121, POM121C, POM121L2, POMGNT1, POMGNT2,
POMK, POMP, POMT1, POMT2, PON1, PON2, PON3, POP1, POP4, POP5, POP7, POPDC1, POPDC3, POR, PORCN, POT1, POU2AF1, POU2F1, POU2F2, POU2F3, POU3F1, POU3F2, POU6F1, PPA1, PPA2,
PPAN, PPARA, PPARD, PPARG, PPARGC1A, PPARGC1B, PPAT, PPCDC, PPCS, PPDPF, PPEF1, PPFIA1, PPFIA2, PPFIA3, PPFIA4, PPFIBP1, PPFIBP2, PPHLN1, PPIA, PPIB, PPIC, PPID, PPIE, PPIF, PPIG,
PPIH, PPIL2, PPIL3, PPIL4, PPIL6, PPIP5K2, PPL, PPM1A, PPM1B, PPM1D, PPM1E, PPM1F, PPM1G, PPM1H, PPM1J, PPM1K, PPM1L, PPM1M, PPM1N, PPME1, PPOX, PPP1CA, PPP1CB, PPP1CC, PPP1R10,
PPP1R11, PPP1R12A, PPP1R12B, PPP1R12C, PPP1R13B, PPP1R13L, PPP1R14A, PPP1R14B, PPP1R15A, PPP1R15B, PPP1R16A, PPP1R16B, PPP1R18, PPP1R1C, PPP1R2, PPP1R21, PPP1R26, PPP1R2B, PPP1R2C, PPP1R35, PPP1R36, PPP1R37, PPP1R3B, PPP1R3C, PPP1R3D,
PPP1R3E, PPP1R3F, PPP1R3G, PPP1R42, PPP1R7, PPP1R8, PPP1R9A, PPP1R9B, PPP2CA, PPP2CB, PPP2R1A, PPP2R1B, PPP2R2A, PPP2R2B, PPP2R2C, PPP2R2D, PPP2R3B, PPP2R3C, PPP2R5A, PPP2R5B, PPP2R5C, PPP2R5D, PPP2R5E, PPP3CA, PPP3CB,
PPP3CC, PPP3R1, PPP4C, PPP4R1, PPP4R2, PPP4R3A, PPP4R3B, PPP4R4, PPP5C, PPP5D1P, PPP6C, PPP6R1, PPP6R2, PPP6R3, PPRC1, PPT1, PPT2, PPTC7, PPWD1, PPY, PQBP1, PRAC2, PRADC1, PRAF2, PRAG1,
PRAME, PRC1, PRCC, PRCD, PRCP, PRDM1, PRDM10, PRDM11, PRDM12, PRDM14, PRDM15, PRDM16, PRDM2, PRDM4, PRDM5, PRDM6, PRDM8, PRDM9, PRDX1, PRDX3, PRDX4, PRDX5, PRDX6, PREB, PRELID1,
PRELID2, PRELID3A, PRELID3B, PREP, PREPL, PREX1, PRF1, PRG2, PRG4, PRH1, PRICKLE1, PRICKLE2, PRICKLE3, PRICKLE4, PRIM1, PRIM2, PRIMA1, PRIMPOL, PRKAA1, PRKAB1, PRKAB2, PRKACA, PRKACB, PRKACG, PRKAG1,
PRKAG2, PRKAG3, PRKAR1A, PRKAR1B, PRKAR2A, PRKAR2B, PRKCA, PRKCB, PRKCD, PRKCE, PRKCG, PRKCH, PRKCI, PRKCQ, PRKCSH, PRKCZ, PRKD1, PRKD2, PRKD3, PRKDC, PRKG1, PRKG2, PRKN, PRKRA, PRKRIP1,
PRKX, PRMT1, PRMT2, PRMT2IP, PRMT3, PRMT5, PRMT6, PRMT7, PRMT9, PRND, PRNP, PRNT, PROC, PROCA1, PROCR, PROKR1, PROM2, PROP1, PRORP, PROS1, PROSER1, PROSER2, PROSER3, PROX1, PRP4K,
PRPF18, PRPF19, PRPF3, PRPF31, PRPF38A, PRPF38B, PRPF39, PRPF4, PRPF40A, PRPF40B, PRPF6, PRPF8, PRPS1, PRPS2, PRPSAP1, PRPSAP2, PRR11, PRR12, PRR13, PRR14, PRR14L, PRR15, PRR16, PRR19, PRR23A,
PRR27, PRR29, PRR3, PRR34, PRR4, PRR5, PRR5-ARHGAP8, PRR5L, PRR7, PRR9, PRRC1, PRRC2A, PRRC2B, PRRC2C, PRRG1, PRRG2, PRRG4, PRRT1, PRRT1B, PRRT2, PRRT3, PRRX1, PRSS12, PRSS16, PRSS2,
PRSS22, PRSS23, PRSS27, PRSS3, PRSS35, PRSS36, PRSS38, PRSS42P, PRSS48, PRSS50, PRSS51, PRSS55, PRSS56, PRSS8, PRTG, PRUNE1, PRUNE2, PRX, PRXL2A, PRXL2B, PRXL2C, PSAP, PSAPL1, PSAT1, PSCA,
PSD, PSD3, PSD4, PSEN1, PSEN2, PSENEN, PSIP1, PSKH1, PSKH2, PSMA1, PSMA2, PSMA3, PSMA4, PSMA5, PSMA6, PSMA7, PSMB1, PSMB10, PSMB2, PSMB3, PSMB4, PSMB5, PSMB6, PSMB7, PSMB8,
PSMB9, PSMC1, PSMC2, PSMC3, PSMC3IP, PSMC4, PSMC5, PSMC6, PSMD1, PSMD10, PSMD11, PSMD12, PSMD13, PSMD14, PSMD2, PSMD3, PSMD4, PSMD5, PSMD6, PSMD7, PSMD8, PSMD9, PSME1, PSME2, PSME3,
PSME3IP1, PSME4, PSMF1, PSMG1, PSMG2, PSMG3, PSMG4, PSORS1C1, PSPC1, PSPH, PSRC1, PSTK, PSTPIP2, PTAFR, PTAR1, PTBP1, PTBP2, PTBP3, PTCD1, PTCD2, PTCD3, PTCH1, PTCH2, PTCHD1, PTCHD4,
PTCRA, PTDSS1, PTDSS2, PTEN, PTER, PTGER1, PTGER2, PTGER3, PTGER4, PTGES, PTGES2, PTGES3, PTGES3L, PTGFR, PTGFRN, PTGIR, PTGR1, PTGR2, PTGR3, PTGS2, PTH1R, PTH2, PTHLH, PTK2, PTK2B,
PTK6, PTK7, PTMA, PTMS, PTOV1, PTP4A1, PTP4A2, PTP4A3, PTPA, PTPDC1, PTPMT1, PTPN1, PTPN11, PTPN12, PTPN13, PTPN14, PTPN18, PTPN2, PTPN21, PTPN22, PTPN23, PTPN3, PTPN4, PTPN5, PTPN6,
PTPN9, PTPRA, PTPRB, PTPRC, PTPRCAP, PTPRD, PTPRE, PTPRF, PTPRG, PTPRH, PTPRJ, PTPRK, PTPRM, PTPRN, PTPRO, PTPRQ, PTPRR, PTPRS, PTPRU, PTPRZ1, PTRH1, PTRH2, PTRHD1, PTS, PTTG1,
PTTG1IP, PUDP, PUF60, PUM1, PUM2, PUM3, PURA, PURB, PURG, PUS1, PUS10, PUS3, PUS7, PUS7L, PUSL1, PVALB, PVR, PVRIG, PWP1, PWP2, PWWP2A, PWWP3A, PXDC1, PXDN, PXDNL,
PXK, PXMP2, PXMP4, PXN, PXT1, PXYLP1, PYCR1, PYCR2, PYCR3, PYDC1, PYGB, PYGL, PYGM, PYGO2, PYM1, PYROXD1, PYROXD2, PYURF, PYY, QARS1, QDPR, QKI, QNG1, QPCT, QPCTL,
QPRT, QRFP, QRFPR, QRICH1, QRSL1, QSER1, QSOX1, QSOX2, QTGAL, QTMAN, QTRT1, QTRT2, R3HCC1, R3HCC1L, R3HDM1, R3HDM2, R3HDM4, R3HDML, RAB10, RAB11A, RAB11B, RAB11FIP1, RAB11FIP2, RAB11FIP3, RAB11FIP4,
RAB11FIP5, RAB12, RAB13, RAB14, RAB15, RAB17, RAB18, RAB19, RAB1A, RAB1B, RAB20, RAB21, RAB22A, RAB23, RAB24, RAB25, RAB26, RAB27A, RAB27B, RAB28, RAB29, RAB2A, RAB2B, RAB30, RAB31,
RAB32, RAB33B, RAB34, RAB35, RAB36, RAB37, RAB39A, RAB39B, RAB3A, RAB3B, RAB3C, RAB3D, RAB3GAP2, RAB3IL1, RAB3IP, RAB40B, RAB40C, RAB41, RAB42, RAB43, RAB4A, RAB4B, RAB5A, RAB5B, RAB5C,
RAB5IF, RAB6A, RAB6B, RAB7A, RAB7B, RAB8A, RAB8B, RAB9A, RABAC1, RABEP1, RABEP2, RABEPK, RABGAP1, RABGAP1L, RABGEF1, RABGGTA, RABGGTB, RABIF, RABL2A, RABL2B, RABL3, RABL6, RAC1, RAC2, RAC3,
RACGAP1, RACK1, RAD1, RAD17, RAD18, RAD21, RAD21L1, RAD23A, RAD23B, RAD50, RAD51, RAD51AP1, RAD51AP2, RAD51B, RAD51C, RAD51D, RAD52, RAD54B, RAD54L, RAD54L2, RAD9A, RAD9B, RADIL, RADX, RAE1,
RAET1E, RAET1G, RAET1L, RAF1, RAG1, RAI1, RAI14, RAI2, RALA, RALB, RALBP1, RALGAPA1, RALGAPA2, RALGAPB, RALGDS, RALGPS1, RALGPS2, RALY, RAMAC, RAMP1, RAMP3, RAN, RANBP1, RANBP10, RANBP17,
RANBP2, RANBP3, RANBP3L, RANBP6, RANBP9, RANGAP1, RANGRF, RAP1A, RAP1B, RAP1GAP, RAP1GAP2, RAP1GDS1, RAP2A, RAP2B, RAP2C, RAPGEF1, RAPGEF2, RAPGEF3, RAPGEF4, RAPGEF5, RAPGEF6, RAPH1, RAPSN, RARA, RARB,
RARG, RARS1, RARS2, RASA1, RASA2, RASA3, RASA4, RASA4B, RASAL1, RASAL2, RASAL3, RASD1, RASD2, RASGEF1A, RASGEF1B, RASGEF1C, RASGRF1, RASGRF2, RASGRP2, RASGRP3, RASGRP4, RASIP1, RASL10A, RASL10B, RASL11A,
RASL11B, RASL12, RASSF1, RASSF10, RASSF2, RASSF3, RASSF4, RASSF5, RASSF6, RASSF7, RASSF8, RAVER1, RAVER2, RAX2, RB1, RB1CC1, RBAK, RBAK-RBAKDN, RBBP4, RBBP5, RBBP6, RBBP7, RBBP8, RBBP8NL, RBBP9,
RBCK1, RBFA, RBFOX1, RBFOX2, RBFOX3, RBIS, RBKS, RBL1, RBL2, RBM10, RBM11, RBM12, RBM12B, RBM14, RBM15, RBM15B, RBM17, RBM18, RBM19, RBM20, RBM22, RBM23, RBM25, RBM26, RBM27,
RBM28, RBM3, RBM33, RBM34, RBM38, RBM39, RBM4, RBM42, RBM43, RBM45, RBM46, RBM47, RBM48, RBM4B, RBM5, RBM6, RBM7, RBM8A, RBMS1, RBMS2, RBMS3, RBMX, RBMX2, RBMXL1, RBP1,
RBP4, RBP5, RBPJ, RBPJL, RBPMS, RBPMS2, RBSN, RBX1, RC3H1, RC3H2, RCAN1, RCAN2, RCAN3, RCBTB1, RCBTB2, RCC1, RCC1L, RCC2, RCCD1, RCE1, RCHY1, RCL1, RCN1, RCN2, RCN3,
RCOR1, RCOR2, RCOR3, RCSD1, RCVRN, RDH10, RDH11, RDH12, RDH13, RDH14, RDH5, RDM1, RDX, REC114, RECK, RECQL, RECQL4, RECQL5, REDIC1, REEP2, REEP3, REEP4, REEP5, REEP6, REG4,
REL, RELA, RELB, RELCH, RELL1, RELL2, RELN, RELT, REM1, REM2, REN, RENBP, REP15, REPIN1, REPS1, RER1, RERE, RERG, RERGL, RESF1, RESP18, REST, RET, RETREG1, RETREG2,
RETREG3, RETSAT, REV1, REV3L, REX1BD, REXO1, REXO2, REXO4, REXO5, RFC1, RFC2, RFC3, RFC4, RFC5, RFESD, RFFL, RFK, RFLNA, RFNG, RFPL2, RFPL4B, RFT1, RFTN1, RFWD3, RFX1,
RFX2, RFX3, RFX5, RFX7, RFX8, RFXANK, RFXAP, RGCC, RGL1, RGL2, RGL3, RGL4, RGMA, RGMB, RGP1, RGPD3, RGS1, RGS10, RGS12, RGS13, RGS14, RGS16, RGS2, RGS20, RGS3,
RGS4, RGS5, RGS6, RGS7, RGS9, RGS9BP, RGSL1, RHAG, RHBDD1, RHBDD2, RHBDD3, RHBDF1, RHBDF2, RHBDL1, RHBDL3, RHBG, RHCE, RHCG, RHEB, RHEBL1, RHNO1, RHOA, RHOB, RHOBTB1, RHOBTB2,
RHOBTB3, RHOC, RHOD, RHOF, RHOG, RHOJ, RHOQ, RHOT1, RHOT2, RHOV, RHPN1, RHPN2, RIBC1, RIBC2, RIC1, RIC8A, RIC8B, RICTOR, RIDA, RIF1, RIGI, RIIAD1, RILP, RILPL1, RILPL2,
RIMKLA, RIMKLB, RIMOC1, RIMS2, RIMS3, RIMS4, RIN1, RIN2, RIN3, RING1, RINL, RINT1, RIOK1, RIOK2, RIOK3, RIOX1, RIOX2, RIPK1, RIPK2, RIPK4, RIPOR1, RIPPLY3, RIT1, RITA1, RLF,
RLIG1, RLIM, RMC1, RMDN1, RMDN2, RMDN3, RMI1, RMND1, RMND5A, RMND5B, RMP64, RNASE1, RNASE11, RNASE4, RNASE7, RNASE8, RNASEH1, RNASEH2A, RNASEH2B, RNASEH2C, RNASEK, RNASEK-C17orf49, RNASEL, RNASET2, RND1,
RND2, RND3, RNF10, RNF103, RNF11, RNF111, RNF112, RNF113A, RNF114, RNF115, RNF121, RNF122, RNF123, RNF125, RNF126, RNF13, RNF130, RNF135, RNF138, RNF139, RNF14, RNF141, RNF144A, RNF144B, RNF145,
RNF146, RNF149, RNF150, RNF151, RNF152, RNF157, RNF166, RNF167, RNF168, RNF169, RNF170, RNF175, RNF181, RNF182, RNF183, RNF185, RNF186, RNF187, RNF19A, RNF19B, RNF2, RNF20, RNF207, RNF208, RNF212,
RNF212B, RNF213, RNF214, RNF215, RNF216, RNF217, RNF220, RNF222, RNF223, RNF224, RNF225, RNF227, RNF24, RNF25, RNF31, RNF32, RNF34, RNF38, RNF39, RNF4, RNF40, RNF41, RNF43, RNF44, RNF5,
RNF6, RNF7, RNF8, RNFT1, RNFT2, RNGTT, RNH1, RNMT, RNPC3, RNPEP, RNPEPL1, RNPS1, RO60, ROBO1, ROBO2, ROBO3, ROBO4, ROCK1, ROCK2, ROGDI, ROM1, ROMO1, ROPN1L, ROR1, ROR2,
RORA, RORB, RORC, RP2, RP9, RPA1, RPA2, RPA3, RPAIN, RPAP1, RPAP3, RPE, RPEL1, RPF1, RPF2, RPGR, RPGRIP1, RPGRIP1L, RPH3A, RPH3AL, RPIA, RPL10, RPL10A, RPL11, RPL12,
RPL13, RPL13A, RPL14, RPL15, RPL17, RPL17-C18orf32, RPL18, RPL18A, RPL19, RPL21, RPL22, RPL22L1, RPL23, RPL23A, RPL24, RPL26, RPL26L1, RPL27, RPL27A, RPL28, RPL29, RPL3, RPL30, RPL31, RPL32,
RPL34, RPL35, RPL35A, RPL36, RPL36A, RPL36A-HNRNPH2, RPL36AL, RPL37, RPL37A, RPL38, RPL39, RPL39L, RPL3L, RPL4, RPL41, RPL5, RPL6, RPL7, RPL7A, RPL7L1, RPL8, RPL9, RPLP0, RPLP1, RPLP2,
RPN1, RPN2, RPP14, RPP21, RPP25, RPP25L, RPP30, RPP38, RPP40, RPRD1A, RPRD1B, RPRD2, RPRM, RPS10, RPS10-NUDT3, RPS11, RPS12, RPS13, RPS14, RPS15, RPS15A, RPS16, RPS17, RPS18, RPS19,
RPS19BP1, RPS2, RPS20, RPS21, RPS23, RPS24, RPS25, RPS26, RPS27, RPS27A, RPS27AP5, RPS27L, RPS28, RPS29, RPS3, RPS3A, RPS4X, RPS4Y1, RPS5, RPS6, RPS6KA1, RPS6KA2, RPS6KA3, RPS6KA4, RPS6KA5,
RPS6KA6, RPS6KB1, RPS6KB2, RPS6KC1, RPS6KL1, RPS7, RPS8, RPS9, RPSA, RPTOR, RPUSD1, RPUSD2, RPUSD3, RPUSD4, RRAD, RRAGA, RRAGB, RRAGC, RRAGD, RRAS, RRAS2, RRBP1, RREB1, RRM1, RRM2,
RRM2B, RRN3, RRP1, RRP12, RRP15, RRP1B, RRP36, RRP7A, RRP8, RRP9, RRS1, RSAD1, RSAD2, RSBN1, RSBN1L, RSF1, RSKR, RSL1D1, RSL24D1, RSPH1, RSPH14, RSPH3, RSPH4A, RSPH6A, RSPH9,
RSPO2, RSPO3, RSPRY1, RSRC1, RSRC2, RSRP1, RSU1, RTBDN, RTCA, RTCB, RTEL1, RTEL1-TNFRSF6B, RTF1, RTF2, RTKN, RTKN2, RTL10, RTL5, RTL6, RTL8A, RTL8B, RTL8C, RTN2, RTN3, RTN4,
RTN4IP1, RTN4R, RTN4RL1, RTN4RL2, RTP1, RTP3, RTP4, RTRAF, RTTN, RUBCN, RUBCNL, RUFY1, RUFY2, RUFY3, RUFY4, RUNDC1, RUNDC3A, RUNDC3B, RUNX1, RUNX1T1, RUNX2, RUNX3, RUSC1, RUSC2, RUSF1,
RUVBL1, RUVBL2, RWDD1, RWDD2A, RWDD2B, RWDD3, RXFP1, RXFP3, RXFP4, RXRA, RXRB, RXYLT1, RYBP, RYK, RYR1, RYR3, S100A1, S100A10, S100A11, S100A13, S100A14, S100A16, S100A2, S100A3, S100A4,
S100A5, S100A6, S100A8, S100P, S100PBP, S100Z, S1PR1, S1PR2, S1PR3, S1PR4, S1PR5, SAA1, SAA2, SAA2-SAA4, SAA4, SAAL1, SAC3D1, SACK1A, SACK1B, SACK1C, SACK1D, SACK1E, SACK1G, SACK1H, SACM1L,
SACS, SAE1, SAFB, SAFB2, SAG, SALL2, SALL4, SAMD10, SAMD11, SAMD12, SAMD13, SAMD14, SAMD3, SAMD4A, SAMD4B, SAMD7, SAMD9, SAMHD1, SAMM50, SAMSN1, SAMTOR, SANBR, SAP130, SAP18, SAP25,
SAP30, SAP30BP, SAP30L, SAPCD2, SAR1A, SAR1B, SARAF, SARDH, SARM1, SARNP, SARS1, SARS2, SART1, SART3, SASH1, SASH3, SASS6, SAT1, SAT2, SATB1, SATB2, SATL1, SAV1, SAXO1, SAXO2,
SAXO4, SAXO5, SAXO6, SAYSD1, SBDS, SBF1, SBF2, SBK1, SBK2, SBK3, SBNO1, SBNO2, SBSN, SC5D, SCAF1, SCAF11, SCAF4, SCAF8, SCAI, SCAMP1, SCAMP2, SCAMP3, SCAMP4, SCAMP5, SCAND1,
SCAND3, SCAP, SCAPER, SCARA5, SCARB1, SCARB2, SCARF1, SCARF2, SCCPDH, SCD, SCD5, SCEL, SCFD1, SCFD2, SCG2, SCG3, SCG5, SCGB2A1, SCGB2B2, SCIN, SCLT1, SCLY, SCMH1, SCML1, SCML2,
SCN11A, SCN1B, SCN2A, SCN3A, SCN3B, SCN4A, SCN4B, SCN5A, SCN8A, SCN9A, SCNM1, SCNN1A, SCNN1B, SCNN1G, SCO1, SCO2, SCOC, SCP2, SCPEP1, SCRIB, SCRN2, SCRN3, SCRT1, SCRT2, SCT,
SCUBE1, SCUBE2, SCUBE3, SCX, SCYGR1, SCYGR2, SCYL1, SCYL2, SCYL3, SDAD1, SDC1, SDC2, SDC3, SDC4, SDCBP, SDCBP2, SDCCAG8, SDE2, SDF2, SDF2L1, SDF4, SDHA, SDHAF1, SDHAF2, SDHAF3,
SDHAF4, SDHB, SDHC, SDHD, SDK1, SDK2, SDR39U1, SDR42E1, SDSL, SEC11A, SEC11C, SEC13, SEC14L1, SEC14L2, SEC14L3, SEC14L4, SEC14L5, SEC16A, SEC16B, SEC22A, SEC22B, SEC22C, SEC23A, SEC23B, SEC23IP,
SEC24A, SEC24B, SEC24C, SEC24D, SEC31A, SEC31B, SEC61A1, SEC61A2, SEC61B, SEC61G, SEC62, SEC63, SECISBP2, SECISBP2L, SECTM1, SEH1L, SEL1L, SEL1L2, SEL1L3, SELE, SELENBP1, SELENOF, SELENOH, SELENOI, SELENOK,
SELENOM, SELENOO, SELENOP, SELENOS, SELENOT, SELENOW, SELL, SELPLG, SEM1, SEMA3A, SEMA3B, SEMA3C, SEMA3D, SEMA3E, SEMA3F, SEMA4A, SEMA4B, SEMA4C, SEMA4D, SEMA4F, SEMA5A, SEMA6A, SEMA6B, SEMA6C, SEMA6D,
SEMA7A, SEMG1, SENP1, SENP2, SENP3, SENP3-EIF4A1, SENP5, SENP6, SENP8, SEPHS1, SEPHS2, SEPSECS, SEPTIN1, SEPTIN10, SEPTIN11, SEPTIN12, SEPTIN2, SEPTIN3, SEPTIN4, SEPTIN5, SEPTIN7, SEPTIN8, SEPTIN9, SERAC1, SERBP1,
SERF2, SERGEF, SERHL2, SERINC1, SERINC3, SERINC4, SERINC5, SERP1, SERPINA1, SERPINA10, SERPINA11, SERPINA3, SERPINA4, SERPINA5, SERPINA6, SERPINA7, SERPINB1, SERPINB5, SERPINB6, SERPINB7, SERPINB8, SERPINC1, SERPINE1, SERPINE2, SERPINF1,
SERPINF2, SERPING1, SERPINH1, SERPINI1, SERPINI2, SERTAD1, SERTAD2, SERTAD3, SERTAD4, SESN1, SESN2, SESN3, SESTD1, SET, SETBP1, SETD1A, SETD1B, SETD2, SETD3, SETD4, SETD5, SETD6, SETD7, SETD9, SETDB1,
SETDB2, SETMAR, SETX, SEZ6, SEZ6L2, SF1, SF3A1, SF3A2, SF3A3, SF3B1, SF3B2, SF3B3, SF3B4, SF3B5, SF3B6, SFI1, SFMBT1, SFMBT2, SFN, SFPQ, SFR1, SFRP1, SFRP2, SFRP4, SFSWAP,
SFT2D1, SFT2D2, SFT2D3, SFTA2, SFTA3, SFTPA1, SFTPA2, SFTPC, SFXN1, SFXN2, SFXN3, SFXN4, SFXN5, SGCA, SGCB, SGCE, SGF29, SGIP1, SGK1, SGK2, SGK3, SGMS1, SGMS2, SGO1, SGO2,
SGPL1, SGPP1, SGSH, SGSM1, SGSM2, SGSM3, SGTA, SGTB, SH2B1, SH2B3, SH2D1B, SH2D2A, SH2D3A, SH2D3C, SH2D4A, SH2D4B, SH2D5, SH2D6, SH2D7, SH3BGR, SH3BGRL, SH3BGRL2, SH3BGRL3, SH3BP1, SH3BP2,
SH3BP4, SH3BP5, SH3BP5L, SH3D19, SH3GL1, SH3GL3, SH3GLB1, SH3GLB2, SH3KBP1, SH3PXD2A, SH3PXD2B, SH3RF1, SH3RF2, SH3RF3, SH3TC1, SH3YL1, SHANK1, SHANK2, SHARPIN, SHB, SHBG, SHC1, SHC2, SHC3, SHC4,
SHCBP1, SHE, SHF, SHFL, SHH, SHISA4, SHISA5, SHISAL2B, SHKBP1, SHLD1, SHLD2, SHLD3, SHMT1, SHMT2, SHOC1, SHOC2, SHOX, SHOX2, SHPK, SHPRH, SHQ1, SHROOM1, SHROOM2, SHROOM3, SHROOM4,
SHTN1, SIAE, SIAH1, SIAH2, SIDT2, SIGIRR, SIGLEC10, SIGLEC15, SIGLECL1, SIGMAR1, SIK2, SIK3, SIKE1, SIL1, SIM1, SIM2, SIMC1, SIN3A, SIN3B, SINHCAF, SIPA1, SIPA1L1, SIPA1L3, SIRAL1, SIRAL2,
SIRPA, SIRPB2, SIRT1, SIRT2, SIRT3, SIRT4, SIRT5, SIRT6, SIRT7, SIT1, SIVA1, SIX1, SIX2, SIX3, SIX4, SIX5, SKA1, SKA2, SKA3, SKAP1, SKAP2, SKI, SKIC2, SKIC3, SKIC8,
SKIDA1, SKIL, SKOR2, SKP1, SKP2, SLAIN2, SLAMF7, SLAMF8, SLAMF9, SLBP, SLC10A1, SLC10A3, SLC10A5, SLC10A6, SLC10A7, SLC11A1, SLC11A2, SLC12A2, SLC12A4, SLC12A5, SLC12A6, SLC12A7, SLC12A8, SLC12A9, SLC13A2,
SLC13A3, SLC13A4, SLC13A5, SLC14A1, SLC14A2, SLC15A1, SLC15A3, SLC15A4, SLC16A1, SLC16A10, SLC16A13, SLC16A14, SLC16A2, SLC16A3, SLC16A4, SLC16A5, SLC16A6, SLC16A7, SLC17A1, SLC17A2, SLC17A3, SLC17A4, SLC17A5, SLC17A7, SLC17A8,
SLC17A9, SLC18B1, SLC19A1, SLC19A2, SLC19A3, SLC1A1, SLC1A3, SLC1A4, SLC1A5, SLC1A7, SLC20A1, SLC20A2, SLC22A1, SLC22A11, SLC22A15, SLC22A16, SLC22A17, SLC22A2, SLC22A23, SLC22A31, SLC22A4, SLC22A5, SLC22A6, SLC22A7, SLC23A1,
SLC24A1, SLC24A3, SLC24A4, SLC25A1, SLC25A10, SLC25A11, SLC25A12, SLC25A13, SLC25A14, SLC25A15, SLC25A16, SLC25A17, SLC25A18, SLC25A19, SLC25A20, SLC25A21, SLC25A22, SLC25A23, SLC25A24, SLC25A25, SLC25A26, SLC25A27, SLC25A28, SLC25A29, SLC25A3,
SLC25A30, SLC25A31, SLC25A32, SLC25A33, SLC25A34, SLC25A35, SLC25A36, SLC25A37, SLC25A38, SLC25A39, SLC25A4, SLC25A40, SLC25A42, SLC25A44, SLC25A45, SLC25A46, SLC25A47, SLC25A48, SLC25A5, SLC25A51, SLC25A53, SLC25A6, SLC26A10P, SLC26A11, SLC26A2,
SLC26A4, SLC26A6, SLC26A8, SLC26A9, SLC27A1, SLC27A2, SLC27A3, SLC27A4, SLC27A5, SLC28A1, SLC28A3, SLC29A1, SLC29A2, SLC29A3, SLC29A4, SLC2A1, SLC2A10, SLC2A11, SLC2A12, SLC2A13, SLC2A14, SLC2A2, SLC2A4, SLC2A4RG, SLC2A5,
SLC2A6, SLC2A8, SLC2A9, SLC30A1, SLC30A10, SLC30A2, SLC30A3, SLC30A4, SLC30A5, SLC30A6, SLC30A7, SLC30A8, SLC30A9, SLC31A1, SLC31A2, SLC32A1, SLC33A1, SLC33A2, SLC34A1, SLC34A2, SLC35A1, SLC35A2, SLC35A3, SLC35A4, SLC35A5,
SLC35B1, SLC35B2, SLC35B3, SLC35B4, SLC35C1, SLC35D1, SLC35D2, SLC35D4, SLC35E1, SLC35E2A, SLC35E2B, SLC35E3, SLC35E4, SLC35F2, SLC35F3, SLC35F5, SLC35F6, SLC35G1, SLC35G2, SLC35G5, SLC35G6, SLC35H1, SLC36A1, SLC36A3, SLC36A4,
SLC37A1, SLC37A2, SLC37A3, SLC38A1, SLC38A10, SLC38A11, SLC38A12, SLC38A2, SLC38A4, SLC38A5, SLC38A6, SLC38A7, SLC38A9, SLC39A1, SLC39A10, SLC39A11, SLC39A12, SLC39A13, SLC39A14, SLC39A2, SLC39A3, SLC39A4, SLC39A5, SLC39A6, SLC39A7,
SLC39A8, SLC39A9, SLC3A1, SLC3A2, SLC40A1, SLC41A1, SLC41A2, SLC41A3, SLC43A1, SLC43A3, SLC44A1, SLC44A2, SLC44A3, SLC45A4, SLC46A1, SLC46A3, SLC47A1, SLC47A2, SLC48A1, SLC49A3, SLC49A4, SLC4A10, SLC4A11, SLC4A1AP, SLC4A2,
SLC4A3, SLC4A4, SLC4A5, SLC4A7, SLC4A8, SLC4A9, SLC50A1, SLC51A, SLC51B, SLC52A2, SLC52A3, SLC5A11, SLC5A3, SLC5A6, SLC60A1, SLC60A2, SLC61A1, SLC66A1, SLC66A2, SLC66A3, SLC67A1, SLC67A2, SLC68A1, SLC6A11, SLC6A12,
SLC6A13, SLC6A15, SLC6A17, SLC6A6, SLC6A7, SLC6A8, SLC6A9, SLC71A1, SLC71A2, SLC71A3P, SLC75A1, SLC7A1, SLC7A11, SLC7A2, SLC7A4, SLC7A5, SLC7A6, SLC7A6OS, SLC7A7, SLC7A8, SLC7A9, SLC8A1, SLC8A2, SLC8A3, SLC8B1,
SLC9A1, SLC9A2, SLC9A4, SLC9A5, SLC9A6, SLC9A7, SLC9A8, SLC9A9, SLC9B1, SLC9B2, SLC9C1, SLC9D1, SLCO1A2, SLCO1B1, SLCO1B3, SLCO2A1, SLCO2B1, SLCO3A1, SLCO4A1, SLCO4C1, SLCO5A1, SLF1, SLF2, SLFN12, SLFN12L,
SLFN5, SLIRP, SLIRP-OT1, SLIT3, SLITRK3, SLITRK5, SLK, SLMAP, SLPI, SLTM, SLU7, SLURP2, SLX4, SLX4IP, SLX9, SMAD1, SMAD2, SMAD3, SMAD4, SMAD5, SMAD6, SMAD7, SMAD9, SMAGP, SMAP1,
SMAP2, SMARCA1, SMARCA2, SMARCA4, SMARCA5, SMARCAD1, SMARCAL1, SMARCB1, SMARCC1, SMARCC2, SMARCD1, SMARCD2, SMARCD3, SMARCE1, SMC1A, SMC1B, SMC2, SMC3, SMC4, SMC5, SMC6, SMCHD1, SMCO2, SMCO4, SMCP,
SMCR8, SMDT1, SMG1, SMG5, SMG6, SMG7, SMG8, SMG9, SMIM10L1, SMIM10L2A, SMIM10L2B, SMIM12, SMIM13, SMIM14, SMIM15, SMIM18, SMIM19, SMIM20, SMIM26, SMIM29, SMIM3, SMIM30, SMIM32, SMIM36, SMIM5,
SMIM7, SMIM8, SMKR1, SMLR1, SMNDC1, SMO, SMOC1, SMOX, SMPD1, SMPD2, SMPD3, SMPD4, SMPDL3A, SMPDL3B, SMS, SMTN, SMTNL2, SMU1, SMUG1, SMURF1, SMURF2, SMYD2, SMYD3, SMYD4, SMYD5,
SNAI1, SNAI2, SNAI3, SNAP23, SNAP25, SNAP29, SNAP47, SNAP91, SNAPC1, SNAPC2, SNAPC3, SNAPC4, SNAPC5, SNAPIN, SNCA, SNCAIP, SNCG, SND1, SNED1, SNF8, SNIP1, SNN, SNORC, SNPH, SNRK,
SNRNP200, SNRNP25, SNRNP27, SNRNP40, SNRNP48, SNRNP70, SNRPA, SNRPA1, SNRPB, SNRPB2, SNRPC, SNRPD1, SNRPD2, SNRPD3, SNRPE, SNRPF, SNRPG, SNTA1, SNTB1, SNTB2, SNTG1, SNU13, SNUPN, SNW1, SNX1,
SNX10, SNX11, SNX12, SNX13, SNX14, SNX15, SNX16, SNX17, SNX18, SNX19, SNX2, SNX21, SNX24, SNX25, SNX27, SNX29, SNX3, SNX30, SNX31, SNX32, SNX33, SNX4, SNX5, SNX7, SNX8,
SNX9, SOAT1, SOAT2, SOCS1, SOCS2, SOCS3, SOCS4, SOCS5, SOCS6, SOCS7, SOD1, SOD2, SOD3, SOHLH1, SOHLH2, SON, SORBS1, SORBS2, SORBS3, SORD, SORL1, SORT1, SOS1, SOS2, SOST,
SOWAHB, SOWAHC, SOWAHD, SOX10, SOX11, SOX12, SOX13, SOX15, SOX3, SOX30, SOX5, SOX6, SOX7, SOX8, SOX9, SP1, SP100, SP110, SP140, SP140L, SP2, SP3, SP4, SP5, SP6,
SP7, SP8, SPA17, SPAAR, SPACA1, SPACA3, SPACA5, SPACA6, SPACA9, SPAG1, SPAG16, SPAG17, SPAG4, SPAG5, SPAG7, SPAG8, SPAG9, SPAM1, SPARC, SPART, SPAST, SPATA1, SPATA12, SPATA13, SPATA16,
SPATA17, SPATA18, SPATA2, SPATA20, SPATA22, SPATA24, SPATA31G1, SPATA32, SPATA33, SPATA4, SPATA6, SPATA6L, SPATA7, SPATC1L, SPATS1, SPATS2, SPATS2L, SPC24, SPC25, SPCS1, SPCS2, SPCS3, SPDL1, SPDYA, SPDYC,
SPECC1, SPECC1L, SPEF1, SPEF2, SPEG, SPEN, SPESP1, SPG11, SPG21, SPG7, SPHK1, SPHK2, SPI1, SPICE1, SPIDR, SPIN1, SPIN3, SPIN4, SPINDOC, SPINK13, SPINK2, SPINK9, SPINT2, SPIRE1, SPIRE2,
SPMAP2L, SPMIP4, SPMIP5, SPMIP8, SPNS1, SPNS2, SPNS3, SPO11, SPOCD1, SPOCK2, SPON2, SPOP, SPOPL, SPOUT1, SPP1, SPP2, SPPL2A, SPPL2B, SPPL3, SPR, SPRED1, SPRED2, SPRED3, SPRING, SPRR1A,
SPRR1B, SPRR2A, SPRR2D, SPRR3, SPRTN, SPRY1, SPRY2, SPRY3, SPRY4, SPRYD3, SPRYD4, SPRYD7, SPSB1, SPSB2, SPSB3, SPSB4, SPTA1, SPTAN1, SPTB, SPTBN1, SPTBN4, SPTBN5, SPTLC1, SPTLC2, SPTSSA
